Organism: Danio rerio
Source: FishEnrichr library GO Molecular Function 2018
Set type: genes annotated to a Gene Ontology molecular function

Genes (15):
cdc73 ctr9 elof1 elp4 gtf2e1 paf1 pcf11 recql5 rtraf smyd2a smyd2b supt4h1 uvssa waca znf326

Gene set: RNA polymerase II core binding (GO:0000993)
